MHC class Ib protein complex
Homo sapiens, Enrichr library Jensen COMPARTMENTS

Set type: proteins located in a subcellular compartment
Resource: http://compartments.jensenlab.org/

Genes (15):
KLRC2, ULBP1, KIR2DL4, KLRC1, HLA-G, CANX, HLA-F, CD1D, TYROBP, KLRD1, HLA-E, F5H6K3, NCAM1, LILRB1, KLRC3
